# leukodystrophy, hypomyelinating, 9

Organism: Homo sapiens
Source: GenCC gene-disease validity submissions

Genes (1):
- RARS1 (arginyl-tRNA synthetase 1): moderate (autosomal recessive, Ambry Genetics); limited (unknown, Labcorp Genetics (formerly Invitae)) PMID:26736064; strong (autosomal recessive, Labcorp Genetics (formerly Invitae)) PMID:19684605 PMID:23918763; moderate (autosomal recessive, Laboratory for Molecular Medicine); 4 more

Identifier: MONDO:0014506
